Organism: Mus musculus
Source: Mouse Genome Informatics, Mammalian Phenotype annotations of single-gene genotypes

Genes whose perturbation gives this phenotype (2):
- Atoh7 (atonal bHLH transcription factor 7): Atoh7<tm1Gla>/Atoh7<tm1Gla> PMID:11493566
- Tfap2a (transcription factor AP-2, alpha): Tfap2a<tm1Will>/Tfap2a<tm1Will> PMID:9918694

Phenotype: absent retina ganglion layer
absence of the innermost nuclear layer of the retina, which contains neurons that project axons through the optic nerve to the brain
Identifier: MP:0008510
Synonyms: absent retinal ganglion layer
Parent terms: is a abnormal retina ganglion layer morphology
